Organism: Homo sapiens
Source: Enrichr library ENCODE Histone Modifications 2015
Set type: genes marked by a histone modification in a cell type, from ChIP-seq
Resource: http://genome.ucsc.edu/ENCODE/downloads.html

Genes (1999):
ABCA3, ABCA5, ABCG4, ABHD14B, ABHD18, ABHD4, ABRAXAS1, ABT1, ABTB1, ACACA, ACAP1, ACAP3, ACBD4, ACE, ACOX1, ACSL1, ACTA2, ACTR3, ACTRT3, ACY1, ACY3, ADAM15, ADAMTS6, ADAT2, ADCY3,
ADH5, ADI1, ADK, ADSS1, AFG3L1P, AGGF1, AGRN, AHCTF1, AHI1, AHI1-DT, AIDA, AIMP2, AK9, AKAP5, AKAP7, AKIRIN2-AS1, AKR7A2, AKTIP, ALDH3B2, ALDH5A1, ALG11, ALG12, ALG2, ALG8, ALKBH4,
ALKBH6, AMACR, AMDHD2, AMIGO1, AMMECR1L, AMN1, AMOTL2, AMZ2, ANKDD1A, ANKIB1, ANKRD16, ANKRD31, ANKRD35, ANKRD36, ANKRD36B, ANKRD40, ANKRD6, ANKS3, ANKZF1, ANO10, AP3B1, AP3M1, AP4E1, AP4S1, AP5S1,
AP5Z1, APBB1, APH1B, APIP, APLF, APOBEC3G, APOM, APOOL, ARFGEF1, ARFGEF2, ARFIP2, ARHGAP10, ARHGAP4, ARHGDIA, ARID3A, ARID3B, ARID4B, ARIH2OS, ARL1, ARL2BP, ARL3, ARL4D, ARL6, ARMC1, ARMC2,
ARMC6, ARMC7, ARMC9, ARMH4, ARRDC1-AS1, ARSK, ARVCF, ASAP3, ASB13, ASB16-AS1, ASH1L, ASPH, ASPHD2, ASPSCR1, ATG16L2, ATG2A, ATG9A, ATM, ATOSA, ATP5F1C, ATP5MC1, ATP5MK, ATP5PB, ATP6AP2, ATP6V0D1,
ATRIP, ATRNL1, AUNIP, AVPI1, AZIN2, B3GALNT2, B9D1, B9D2, BACE1, BANF1, BATF, BBOF1, BBS12, BBS2, BBS4, BCAS2, BCAS3, BCAS4, BCL9, BCS1L, BIK, BIN1, BIRC2, BLOC1S3, BLTP2,
BLVRA, BLVRB, BMAL1, BMP8A, BMS1P4, BNC2, BPGM, BPHL, BRCA1, BRD9, BRF1, BROX, BRWD3, BSDC1, BSN, BSN-DT, BST2, BTBD10, BTD, C10orf88, C11orf24, C11ORF48, C11orf68, C11orf91, C11orf96,
C15orf40, C16orf86, C17orf100, C19orf44, C19orf47, C19orf73, C1orf122, C1orf220, C1orf35, C1orf53, C1orf56, C1orf74, C1QL4, C1R, C21orf91, C2CD3, C2orf42, C3AR1, C4orf33, C4orf36, C5orf15, C5orf22, C9orf78, CA13, CA6,
CABP1, CACFD1, CACNA1C, CADM4, CALCRL, CAMK2D, CAMKK1, CAMKMT, CAMKV, CAMSAP2, CAMTA2, CAND2, CAPN10, CAPN15, CAPN5, CAPRIN2, CAPS2, CARMIL1, CARMIL3, CASP8AP2, CAST, CATSPERE, CBX7, CBY1, CC2D1A,
CCDC102A, CCDC116, CCDC122, CCDC124, CCDC134, CCDC136, CCDC137, CCDC141, CCDC144BP, CCDC146, CCDC163, CCDC171, CCDC181, CCDC28A, CCDC32, CCDC39, CCDC57, CCDC74A, CCDC82, CCDC87, CCNO, CCNQ, CCR5, CCR7, CCS,
CCT6A2P, CCZ1B, CD28, CD320, CD63, CDC26, CDC42BPG, CDH17, CDH24, CDK19, CDK5R1, CDK7, CDKL3, CDKL5, CDR2L, CECR3, CELF5, CELSR2, CENPB, CEP104, CEP19, CEP250, CEP63, CEP76, CEP89,
CES2, CFAP119, CFAP210, CFAP251, CFAP263, CFAP410, CFAP53, CFAP58, CFAP68, CGN, CHAC1, CHCHD10, CHCHD4, CHCHD7, CHEK2, CHERP, CHFR, CHIC1, CHMP1A, CHRNA6, CHTF18, CHTF8, CIAO2B, CIAPIN1, CIMIP5,
CIMIP6, CIPC, CIRBP-AS1, CKAP4, CKLF, CKLF-CMTM1, CKS1B, CLBA1, CLCC1, CLCN3, CLEC12A, CLOCK, CLP1, CLTCL1, CLYBL, CMAHP, CMSS1, CNOT3, CNOT9, CNPY4, COBLL1, COLQ, COMMD10, COPG1, COPS8,
COPZ1, COQ5, COQ8B, COQ9, CORO2A, CPA6, CPEB4, CPLANE2, CPNE7, CPSF3, CPSF4, CPTP, CREG2, CRELD1, CRLF2, CROCC, CRTC1, CRYL1, CRYZ, CST7, CTH, CTNNBIP1, CTNS, CTSH, CTSS,
CTTNBP2NL, CUL4A, CWC27, CXCL1, CXCL2, CYB561A3, CYB5A, CYB5D1, CYB5D2, CYP4V2, CZIB, DAAM1, DACT3, DAGLB, DAPK2, DAPL1, DBF4, DBI, DCAKD, DCTN5, DDX11L2, DDX12P, DDX19A, DDX42, DDX49,
DDX51, DDX54, DDX59, DEDD, DEF8, DELE1, DENND3, DENND5B, DENND6B, DERL3, DESI1, DET1, DEXI, DFFB, DGKE, DHDH, DHODH, DHRS4, DHRS4L1, DHRS4L2, DHRS7B, DHX35, DHX38, DHX57, DHX58,
DIPK1A, DISC1, DISP2, DISP3, DLEC1, DLL1, DMAP1, DNAAF11, DNAAF5, DNAAF8, DNAH14, DNAI4, DNAJA3, DNAJB2, DNAJB5, DNAJB9, DNAJC10, DNAJC28, DNAJC3, DNASE1L1, DNLZ, DNPEP, DOC2A, DOK2, DPEP2,
DPH3, DPH6, DPP9, DPY19L3, DPY19L4, DPY30, DRAP1, DRC2, DRC9, DTX3, DTX4, DTYMK, DUSP1, DUSP16, DUSP2, DYNC2H1, DYNLRB1, DYNLT2, DYNLT2B, DYNLT3, DYRK3, ECH1, ECHDC2, EDC3, EDEM2,
EDF1, EEF1DP3, EFHD1, EFNA1, EFNA5, EFR3B, EHD3, EHMT1, EIF1AY, EIF2A, EIF2B1, EIF2B4, EIF4E2, EIF4ENIF1, ELL3, ELOB, ELOF1, ELP1, ELP2, ELP4, EMBP1, EMC3, EMC4, EMC6, EMD,
EML1, EMSY, ENKD1, ENTPD3-AS1, ENTPD5, ENTR1, ENY2, EPAS1, EPHX1, ERAL1, ERBB2, ERBB3, ERCC6, ERCC6L2-AS1, ERCC8, ERICH6, ERMAP, ERMARD, ERP44, ESRRA, ETV4, EVI5L, EXOSC1, EXOSC7, F3,
F5, F8A1, F8A2, FAAP100, FAF2, FAHD1, FAHD2A, FAHD2B, FAIM2, FAM114A2, FAM124A, FAM131B, FAM135A, FAM151B, FAM156A, FAM161A, FAM161B, FAM167A, FAM171B, FAM216A, FAM222A, FAM229B, FAM3A, FAM53A, FAM81A,
FAM86C1P, FAM86EP, FAN1, FANCB, FANCD2, FANCM, FARS2, FASTKD3, FBF1, FBN1, FBRSL1, FBXL12, FBXL20, FBXL6, FBXO22, FBXO32, FBXW9, FCHO2, FCSK, FDXACB1, FDXR, FGD3, FGF18, FGL2, FHIP2B,
FHIT, FIG4, FKBP1B, FKRP, FLAD1, FLCN, FLJ22184, FLOT2, FLT1, FLT4, FLYWCH2, FMC1, FMO4, FMO5, FN1, FNDC11, FOSL2, FOXO1, FOXO3, FPGT, FPGT-TNNI3K, FRA10AC1, FREM3, FRS3, FRY,
FSD1, FSIP1, FUCA1, FUZ, FZD1, FZD3, FZD5, GADL1, GALE, GALNT10, GARIN5A, GAS2L1, GATB, GATC, GATD1, GBGT1, GBP2, GCC2, GCDH, GEM, GFOD2, GFRA3, GGACT, GGN, GGPS1,
GINM1, GIPC1, GJC3, GK, GLI3, GLIPR2, GLT8D1, GLYCTK, GMDS, GMPPA, GMPPB, GNAI3, GNAZ, GNGT2, GNPDA1, GNPTG, GOLGA2, GOLGB1, GOLT1B, GON7, GOT1, GPA33, GPALPP1, GPAM, GPATCH11,
GPC3, GPC4, GPHRA, GPHRB, GPN1, GPR155, GPR162, GPX1, GRWD1, GSS, GTF2E1, GTF2F1, GTF2H1, GTF2H2C, GTF2H2C_2, GTF2H3, GTF3C1, GTF3C2, GUSBP2, GYS1, H2AC8, H4C1, H4C3, HABP4, HACD1,
HACL1, HAGH, HAGHL, HAPLN3, HARS1, HARS2, HAS3, HAUS2, HAUS8, HAX1, HBEGF, HBP1, HCCS, HCG25, HDAC11, HDAC5, HEATR5B, HEATR6, HECTD2, HELQ, HERC3, HERC5, HES6, HIGD2B, HINFP,
HIP1, HLA-H, HMG20B, HMGN4, HMMR, HNRNPA1L2, HOMEZ, HPDL, HRK, HSCB, HSD17B10, HSD17B4, HSD17B7, HSF1, HSPA6, HTR7, HTRA2, HYAL3, HYKK, IBA57, ICAM1, ICAM3, ICAM4, ID1, ID2,
IDH3B, IDH3G, IDUA, IFFO2, IFI27L2, IFIT1, IFITM2, IFT20, IFT22, IFT25, IFT27, IFT52, IFT56, IFT57, IFT70A, IGF1R, IGHMBP2, IGLL1, IKBIP, IKBKB, IKZF3, IL12RB1, IL4I1, IL6, IL6ST,
ILK, IMPA1, IMPDH1, ING3, ING5, INKA1, INPP5K, INSR, INTS11, INTS4P1, INTS6, IPO13, IPPK, IQGAP2, IRAK1BP1, ISM1, ISOC2, IST1, ISY1, ISY1-RAB43, ITFG1, ITGA6, ITGB3BP, ITPA, ITPKA,
ITPR1, ITPR3, JDP2, JMJD6, JOSD2, JRKL, KANK2, KAT8, KATNB1, KBTBD4, KCNH6, KCNIP2, KCNJ10, KCNQ1OT1, KCTD13, KCTD5, KCTD7, KDM1B, KDM5B, KDSR, KIAA0319, KIAA0319L, KIAA0513, KIAA0753, KIAA0825,
KIAA1328, KIAA1586, KIF17, KIF1B, KIF24, KIF4B, KIF6, KIF9, KIN, KIRREL2, KLC4, KLF16, KLF7, KLHDC8B, KLHDC9, KLHL18, KLHL22, KLHL29, KLHL32, KLHL5, KMO, KMT5A, KPTN, KRIT1, KRT10-AS1,
KRTAP12-3, KRTCAP2, L3HYPDH, LANCL1, LARP1B, LARP7, LAX1, LCK, LGALS8-AS1, LGALSL, LHFPL5, LIAT1, LIG1, LIMA1, LINC00173, LINC00240, LINC00339, LINC00471, LINC00526, LINS1, LIPT1, LIPT2, LLPH, LMBR1, LMF2,
LMLN, LOC100128640, LOC100128822, LOC100130386, LOC100130522, LOC100130557, LOC100130581, LOC100130987, LOC100130992, LOC100131655, LOC100132352, LOC100132356, LOC100132707, LOC100132774, LOC100133957, LOC100190938, LOC100233209, LOC100271722, LOC100287015, LOC100287042, LOC100287482, LOC100288198, LOC100306951, LOC100499227, LOC100505666,
LOC100505681, LOC100505738, LOC100505854, LOC100505894, LOC100506033, LOC100506190, LOC100506233, LOC100506385, LOC100507466, LOC100507564, LOC100507589, LOC100652739, LOC100859930, LOC145216, LOC147804, LOC148189, LOC148413, LOC150776, LOC154761, LOC202181, LOC219347, LOC283683, LOC284023, LOC284385, LOC284408,
LOC284648, LOC285540, LOC285548, LOC338758, LOC339290, LOC344967, LOC375190, LOC387723, LOC388906, LOC389765, LOC391322, LOC400027, LOC400604, LOC400752, LOC401397, LOC402160, LOC439994, LOC441242, LOC554206, LOC595101, LOC643037, LOC643770, LOC645166, LOC646851, LOC654342,
LOC728024, LOC728190, LOC728323, LOC728392, LOC728554, LOC729156, LOC729852, LPCAT3, LPCAT4, LRFN3, LRRC23, LRRC3, LRRC34, LRRC40, LRRC57, LRRC70, LRRN1, LRWD1, LTA4H, LTBP1, LTBP3, LURAP1, LY86, LYRM2, LYRM7,
LYSET, LYSMD1, LZTR1, MAF, MAF1, MAFA, MAFG, MAGI3, MAGOH, MAK, MAN2C1, MAP1LC3B2, MAP2K7, MAP3K10, MAP3K11, MAP3K9, MAPK11, MAPK8IP1, MAPK9, MAPKAPK5, MASTL, MATCAP1, MAU2, MAVS, MC4R,
MCF2L, MCM8, MCPH1, MEAK7, MED1, MED11, MED22, MED25, MED26, MED7, MED8, MEGF6, METAP1D, METTL1, METTL14, METTL23, METTL27, MEX3A, MEX3B, MFAP3, MGMT, MICAL2, MIER1, MIF4GD, MIR106B,
MIR1184-1, MIR1184-2, MIR1184-3, MIR132, MIR210, MIR3178, MIR4479, MIR4523, MIR4651, MIR4665, MIR4767, MIR762, MIRLET7I, MIS18A, MITD1, MKNK1, MLL4, MLLT10, MMACHC, MNT, MOAP1, MOGS, MORN2, MOSMO, MPND,
MPV17, MPV17L2, MPZL3, MRM2, MRNIP, MROCKI, MROH8, MRPL1, MRPL13, MRPL2, MRPL20, MRPL21, MRPL24, MRPL28, MRPL30, MRPL41, MRPL45P2, MRPL46, MRPL47, MRPL55, MRPS11, MRPS12, MRPS16, MRPS18C, MRPS21,
MRPS23, MRPS27, MRPS7, MS4A7, MSANTD3, MSH3, MTBP, MTFR2, MTHFSD, MTIF2, MTOR, MTRES1, MTRF1, MTRR, MTTP, MTURN, MUTYH, MVB12A, MVD, MVK, MX1, MYCL, MYLK-AS1, MYO9A, MYOF,
MYORG, MZT2A, NAA60, NAA80, NAGA, NAGPA, NAT14, NAT9, NATD1, NBPF11, NBPF15, NCAPD2, NCK1, NCLN, NDOR1, NDUFA11, NDUFA3, NDUFAF1, NDUFAF2, NDUFAF8, NDUFB11, NDUFB5, NDUFB9, NDUFC1, NDUFS3,
NECTIN1, NECTIN2, NEDD4L, NEGR1, NEK5, NELFB, NEMP1, NEMP2, NEO1, NEURL2, NEURL3, NEURL4, NFE2L1, NFKBIB, NFKBIZ, NFS1, NGLY1, NHEJ1, NHSL3, NIBAN3, NICN1, NKD1, NLN, NLRC3, NLRP3,
NME6, NMNAT1, NMT1, NOC4L, NOG, NOMO1, NOP16, NOS1AP, NPAT, NPC2, NPHP1, NPHP4, NPPC, NR2C2, NR6A1, NSMCE1, NSUN5P1, NSUN5P2, NTHL1, NUBP2, NUDT1, NUDT17, NUDT5, NUP188, NUP62,
NUP88, NXF3, NXN, OAF, OASL, OGN, OLMALINC, ONECUT1, OPLAH, OR1F2P, ORAI1, ORC4, ORMDL1, OSCP1, OSTM1, OTUD6B, OTULINL, OXNAD1, OXSM, P2RY10, P4HB, PABPC1L, PAF1, PAGR1, PAK1,
PALB2, PAN2, PAPSS1, PARP16, PARP9, PASK, PC, PCBP1-AS1, PCBP4, PCDHB14, PCDHGA9, PCDHGB2, PCED1A, PCED1B, PCID2, PCIF1, PCMTD1, PCNX2, PCSK4, PCYOX1, PCYOX1L, PDAP1, PDCL3, PDE4DIP, PDHX,
PDP2, PDSS2, PDZD9, PEBP1, PECR, PEMT, PER2, PET100, PEX11G, PEX26, PEX3, PEX39, PEX7, PFKFB4, PFKM, PFN2, PGAP3, PGAP6, PGLS, PGM2, PGM2L1, PGPEP1, PHF1, PHF11, PHF5A,
PHF7, PHKB, PHOSPHO1, PHOSPHO2, PHOSPHO2-KLHL23, PHPT1, PHTF2, PI4KA, PIAS3, PIF1, PIGB, PIGG, PIGK, PIGM, PIGV, PIGX, PIK3AP1, PIK3R2, PILRB, PIMREG, PKD1, PKMYT1, PLA2G4C, PLAU, PLCB4,
PLCD3, PLD2, PLD3, PLEKHH1, PLEKHM1P1, PLOD1, PLOD3, PMPCA, PMS1, PMS2P1, PMVK, PNMA2, PNO1, PNPO, PODXL, POFUT2, POLA2, POLD4, POLDIP2, POLK, POLR1C, POLR1G, POLR2J, POLR2J3, POLR3F,
POLR3K, POMT1, POP4, POR, PORCN, POU2AF1, POU3F2, PPFIBP1, PPIB, PPIL3, PPM1H, PPME1, PPOX, PPP1R13L, PPP1R16B, PPP2R3C, PPP2R5B, PPP2R5C, PPP4R4, PQBP1, PRDM10-DT, PRDM2, PREPL, PRKACA, PRKACB,
PRKAR2B, PRKCE, PRMT2IP, PROCA1, PRORP, PROSER2, PRPF31, PRPF4, PRR11, PRR19, PRR34, PRR5-ARHGAP8, PRR7, PRRT3, PRTFDC1, PRXL2B, PSMA7, PSMC4, PSMC5, PSME3IP1, PSMG3, PSMG3-AS1, PTCH2, PTPDC1, PTPN12,
PTRH1, PUM3, PWP1, PWWP2B, PXMP2, PXMP4, PYGL, PYGO2, QARS, QPCTL, QRSL1, QSOX1, R3HDM4, RAB11B, RAB15, RAB19, RAB20, RAB27A, RAB2B, RAB35, RAB40C, RAB4B, RAB4B-EGLN2, RAB5B, RAB6D,
RABEP2, RABEPK, RABGAP1L, RABGGTA, RABL2B, RABL3, RAC3, RAET1K, RALGPS1, RANBP1, RANGAP1, RAPGEF1, RAPGEF3, RASA1, RASA4CP, RAVER2, RBIS, RBM10, RBM18, RBM34, RBM42, RBM7, RBM8A, RCE1, REEP2,
RELA, RER1, RETREG1, RETREG3, RFX1, RFX3, RFX7, RFXANK, RGS2, RHOV, RIC1, RIIAD1, RINT1, RMND5B, RNASEH1, RNASEH1-DT, RNF121, RNF181, RNF25, RNGTT, RNU4ATAC, ROGDI, ROMO1, ROPN1L, RPA1,
RPF2, RPL23AP7, RPL4, RPL7A, RPL7L1, RPP25L, RPP40, RPPH1, RPRML, RPS25, RPS28, RPS5, RPS6KA2, RPS6KB1, RPS6KC1, RPUSD4, RRAGC, RRN3P3, RRP8, RRP9, RSPH1, RSPH14, RSPH3, RSPRY1, RTL6,
RTN2, RTN4IP1, RTN4R, RUNX2, RUNX3, RUSC1-AS1, RUSF1, RWDD2A, RWDD3, RWDD4, SAMD4B, SANBR, SAP30, SAP30BP, SARNP, SARS2, SASS6, SBDSP1, SCAMP1, SCARNA16, SCARNA9L, SCG2, SCN4B, SCN8A, SCNM1,
SCPEP1, SCRIB, SCYL2, SDF2, SDHAP2, SDHAP3, SDSL, SEC23A, SEC24C, SEC61A2, SEMA3A, SEMA4F, SEMA6C, SENP1, SENP2, SENP3, SENP3-EIF4A1, SEPSECS, SEPTIN3, SEPTIN7P9, SEPTIN9, SERF2, SERGEF, SERPINE1, SESN1,
SETD3, SETDB2, SF3B2, SF3B6, SFR1, SFXN2, SFXN4, SGTB, SH2B1, SH2D2A, SH2D3A, SH3BGR, SHARPIN, SHC3, SHPK, SIPA1L3, SIRAL1, SIRPB1, SIRPG, SIRT2, SIRT5, SIRT6, SIX5, SKA2, SKIL,
SLA2, SLC12A5, SLC12A9, SLC16A13, SLC16A2, SLC16A3, SLC16A5, SLC17A5, SLC18B1, SLC25A14, SLC25A15, SLC25A19, SLC25A23, SLC25A5-AS1, SLC25A53, SLC2A12, SLC2A6, SLC33A2, SLC35A2, SLC35A4, SLC35B1, SLC35E2A, SLC35E2B, SLC37A4, SLC38A10,
SLC38A12, SLC38A6, SLC38A9, SLC52A2, SLC5A6, SLC66A1, SLC66A3, SLC67A2, SLC68A1, SLC75A1, SLC9A3-OT1, SLC9B1, SLF1, SLFN5, SMAGP, SMARCD3, SMCR8, SMG5, SMG6, SMG9, SMIM26, SMIM7, SMIM8, SMPD1, SMPD3,
SMUG1, SMURF1, SMYD5, SNAI1, SNAI3, SNORA10, SNORA16A, SNORA21, SNORA50C, SNORA71C, SNORD115-16, SNORD117, SNORD21, SNORD25, SNORD42B, SNORD45A, SNORD46, SNORD54, SNORD58C, SNORD59A, SNORD68, SNORD75, SNPH, SNRNP200, SNRNP25,
SNRPD2, SNTA1, SNX17, SNX29, SNX32, SNX4, SNX8, SOCS3, SP2, SPAG16, SPAG4, SPAG5, SPAG7, SPATA20, SPATA33, SPATA4, SPATA7, SPEF2, SPG11, SPINK2, SPMIP4, SPNS1, SPNS3, SPP1, SPRYD7,
SPSB4, SQSTM1, SREK1IP1, SRGAP3, SRGN, SRM, SRP14, SRSF11, SSH1, ST3GAL3, ST6GALNAC4, STAG3L2, STAG3L3, STAG3L4, STAP1, STARD10, STARD9, STAT2, STAT6, STIP1, STK11IP, STK32B, STK36, STK40, STMN3,
STON1, STOX1, STRA13, STRADB, STRIP2, STX12, STX3, STX4, STX5, STX8, SUCLG2, SUGP1, SUGP2, SUGT1P1, SUMF1, SUN2, SUPT4H1, SUPT5H, SUPT6H, SUPV3L1, SUSD4, SWI5, SWT1, SYCE2, SYF2,
SYN1, SYNGR1, SYP, SYVN1, TAF10, TAF12, TAF13, TAF1A, TAF2, TAF6L, TAMALIN, TAOK1, TAPBPL, TATDN1, TAX1BP3, TBC1D4, TBCB, TBCC, TBCE, TBCK, TCAF2, TCEAL3, TCF7, TCP11L2, TCTN1,
TDG, TDP1, TDP2, TEP1, TESK1, TESK2, TESMIN, TEX19, TEX9, TFB1M, TFIP11, TGFBRAP1, THAP12, THAP2, THAP5, THAP7-AS1, THG1L, THOC1, THOC3, THOC5, THOC7, THYN1, TIAM1, TIGD1, TIGD3,
TIGD6, TIMM10B, TIMM17A, TIMM29, TIRAP, TLCD3A, TLE2, TLK2, TLL2, TLR3, TLR5, TLR6, TM2D2, TM9SF1, TMCO1, TMED1, TMEM117, TMEM120A, TMEM120B, TMEM121B, TMEM126B, TMEM127, TMEM128, TMEM138, TMEM143,
TMEM145, TMEM147, TMEM150A, TMEM161B, TMEM167A, TMEM169, TMEM17, TMEM170B, TMEM203, TMEM205, TMEM208, TMEM214, TMEM219, TMEM229B, TMEM250, TMEM267, TMEM38B, TMEM43, TMEM50B, TMEM53, TMEM59L, TMEM67, TMEM87A, TMEM87B, TMEM91,
TMOD1, TMPPE, TMT1A, TMUB1, TNFAIP1, TNFRSF14, TNFRSF1B, TNRC6B, TOM1L2, TOMM40, TOMM70, TOP3A, TOP6BL, TOX4, TP53BP1, TP53INP2, TP53TG1, TPGS2, TPR, TRAF1, TRAF2, TRAK2, TRAP1, TRAPPC11, TRAPPC13,
TRAPPC2B, TRAPPC4, TRERF1, TRIAP1, TRIM14, TRIM38, TRIM6-TRIM34, TRIP12, TRIP13, TRMT10A, TRMT11, TRMT1L, TRMT5, TROAP, TRPC1, TSC2, TSEN34, TSG101, TSKU, TSPAN33, TSPAN7, TSPAN9, TSR3, TSTD1, TTC38,
TTC8, TTLL1, TTLL12, TTLL6, TTPAL, TTYH2, TUBA8, TUBB2A, TUBB4B, TUBD1, TUBE1, TUBG1, TUBG2, TUBGCP4, TUFM, TUT4, TVP23B, TWF2, TXN2, TXNDC12, TXNDC17, TYK2, UBAP1, UBE2D4, UBE2E2,
UBE2Q2P2, UBE2T, UBE3B, UBL5, UBR7, UBXN2A, UBXN8, UCHL3, UCHL5, UFD1, ULBP1, ULBP2, UMODL1, UNK, UQCC3, UQCR10, UQCR11, UQCRC1, UQCRC2, UQCRQ, URB2, URGCP, UROD, USE1, USP18,
USP2, USP20, USP34, USP4, USP46, USP51, UTP18, UTP4, UVSSA, VAMP2, VASP, VCF1, VCL, VMA12, VPS11, VPS13B, VPS16, VPS25, VPS33A, VPS35L, VPS37C, VPS50, VPS53, VRK2, VTI1A,
WARS1, WARS2, WASHC2A, WASHC2EP, WBP2, WDPCP, WDR5B, WDR70, WDR76, WDR90, WIPI1, WIZ, WWC3, WWP2, XAB2, XRCC4, XRCC6, YIF1A, YIF1B, YIPF1, YIPF2, YIPF3, YJU2B, YPEL3, YWHAH-AS1,
ZBED6, ZBED8L, ZBTB20, ZBTB26, ZBTB3, ZBTB45, ZCCHC17, ZDHHC12, ZDHHC15, ZDHHC16, ZDHHC3, ZDHHC4, ZDHHC6, ZFAND2B, ZFAT, ZFC3H1, ZFP28, ZFP69B, ZFP91, ZFP91-CNTF, ZFTA, ZGRF1, ZHX2, ZIK1, ZMPSTE24,
ZNF10, ZNF133, ZNF142, ZNF143, ZNF18, ZNF2, ZNF20, ZNF221, ZNF222, ZNF223, ZNF225, ZNF23, ZNF233, ZNF252P, ZNF284, ZNF286B, ZNF302, ZNF32, ZNF321P, ZNF324B, ZNF333, ZNF382, ZNF397, ZNF41, ZNF420,
ZNF436-AS1, ZNF442, ZNF451, ZNF468, ZNF470, ZNF473, ZNF490, ZNF491, ZNF500, ZNF525, ZNF527, ZNF528, ZNF529, ZNF530, ZNF546, ZNF547, ZNF559-ZNF177, ZNF561, ZNF565, ZNF566, ZNF568, ZNF571, ZNF573, ZNF576, ZNF577,
ZNF584, ZNF585A, ZNF585B, ZNF589, ZNF594, ZNF613, ZNF614, ZNF620, ZNF622, ZNF639, ZNF653, ZNF658, ZNF664-FAM101A, ZNF664, ZNF672, ZNF677, ZNF678, ZNF700, ZNF747, ZNF76, ZNF761, ZNF763, ZNF77, ZNF774, ZNF778, ZNF783,
ZNF784, ZNF786, ZNF79, ZNF791, ZNF81, ZNF813, ZNF815P, ZNF829, ZNF837, ZNF843, ZNF845, ZNF846, ZNF853, ZNG1C, ZNG1E, ZNHIT3, ZNRF3, ZSCAN23, ZSWIM4, ZSWIM5, ZSWIM6, ZWILCH, ZZEF1

Gene list: H3K4me3 T-cell acute lymphoblastic leukemia hg19
